# organic cyclic compound biosynthetic process

Organism: Homo sapiens
Source: Harmonizome dataset GO Biological Process Annotations 2023
Set type: biological process
Association: gene-biological process associations from curated gene annotations
Measurement: association by literature curation

The chemical reactions and pathways resulting in the formation of organic cyclic compound. (Gene Ontology, GO_1901362)

Genes (30):
- ALOX5 (arachidonate 5-lipoxygenase)
- CYP17A1 (cytochrome P450 family 17 subfamily A member 1)
- CYP19A1 (cytochrome P450 family 19 subfamily A member 1)
- CYP21A2 (cytochrome P450 family 21 subfamily A member 2)
- CYP51A1 (cytochrome P450 family 51 subfamily A member 1)
- DHRS11 (dehydrogenase/reductase 11)
- FDFT1 (farnesyl-diphosphate farnesyltransferase 1)
- FDXR (ferredoxin reductase)
- GCH1 (GTP cyclohydrolase 1)
- GPHN (gephyrin)
- GUCY2C (guanylate cyclase 2C)
- HDC (histidine decarboxylase)
- HSD17B1 (hydroxysteroid 17-beta dehydrogenase 1)
- HSD17B3 (hydroxysteroid 17-beta dehydrogenase 3)
- HSD3B1 (hydroxy-delta-5-steroid dehydrogenase, 3 beta- and steroid delta-isomerase 1)
- HSD3B2 (hydroxy-delta-5-steroid dehydrogenase, 3 beta- and steroid delta-isomerase 2)
- LIAS (lipoic acid synthetase)
- LSS (lanosterol synthase)
- MOCOS (molybdenum cofactor sulfurase)
- MOCS2 (molybdenum cofactor synthesis 2)
- NOXRED1 (NADP dependent oxidoreductase domain containing 1)
- PRG3 (proteoglycan 3, pro eosinophil major basic protein 2)
- PRLR (prolactin receptor)
- PYCR1 (pyrroline-5-carboxylate reductase 1)
- PYCR2 (pyrroline-5-carboxylate reductase 2)
- PYCR3 (pyrroline-5-carboxylate reductase 3)
- RDH8 (retinol dehydrogenase 8)
- SCP2 (sterol carrier protein 2)
- SRD5A1 (steroid 5 alpha-reductase 1)
- SRD5A2 (steroid 5 alpha-reductase 2)

Link: http://amigo.geneontology.org/amigo/term/GO_1901362
